GO term: cytoplasmic dynein complex
Species: Schizosaccharomyces pombe
Database: Gene Ontology annotations
Description: Any dynein complex with a homodimeric dynein heavy chain core that catalyzes movement along a microtubule. Cytoplasmic dynein complexes participate in many cytoplasmic transport activities in eukaryotes, such as mRNA localization, intermediate filament transport, nuclear envelope breakdown, apoptosis, transport of centrosomal proteins, mitotic spindle assembly, virus transport, kinetochore functions, and movement of signaling and spindle checkpoint proteins. Some complexes participate in intraflagellar transport. Subunits associated with the dynein heavy chain mediate association between dynein heavy chain and cargoes, and may include light chains and light intermediate chains.
Identifier: GO:0005868
Parent terms: is a dynein complex
Aspect: cellular component
Evidence codes: IBA biological aspect of ancestor; IDA direct assay; IEA electronic annotation

Genes annotated directly (5):
- dic1 (meiotic dynein intermediate chain Dic1): part of, IBA
- dhc1 (dynein heavy chain, minus-end directed microtubule motor Dhc1): part of, IDA (existence overlaps meiotic prophase I) PMID:20298435; IBA; IEA
- dlc2 (dynein light chain Dlc2): part of, IBA
- dli1 (meiotic dynein intermediate light chain Dli1/Dil1): part of, IDA (existence overlaps meiotic prophase I) PMID:20298435; IEA; IBA
- dlc1 (dynein light chain Dlc1): part of, IBA
